Organism: Caenorhabditis elegans
Source: Gene Ontology annotations
Aspect: biological process
Evidence codes: IGI genetic interaction; IMP mutant phenotype

Genes annotated directly (3):
- ceh-39 (Homeobox protein ceh-39): involved in, IGI with fox-1 PMID:17720939
- fox-1: involved in, IGI with ceh-39 PMID:17720939; IMP PMID:33372658; IMP PMID:9217163
- sex-1 (Steroid hormone receptor family member cnr14): involved in, IGI with WB:WBGene00077700 PMID:17720939; IMP PMID:33372658; IMP PMID:9823896

Further genes annotated to more specific terms (5):
fem-1, tra-3, fkh-6, cul-2, tra-1

GO term: primary sex determination
The sex determination process that results in the initial specification of sexual status of an individual organism.
Identifier: GO:0007538
Parent terms: is a sex determination; part of multicellular organism development
Child terms with annotated genes: primary sex determination, germ-line (5)
